Organism: Mus musculus
Source: Gene Ontology annotations
Aspect: biological process
Evidence codes: IEA electronic annotation; IMP mutant phenotype; ISO sequence orthology; ISS sequence or structural similarity

Genes annotated directly (6):
- Casq2 (calsequestrin 2): involved in, IEA
- Myl3 (myosin, light polypeptide 3): involved in, IEA; ISO
- Atp1a2 (ATPase, Na+/K+ transporting, alpha 2 polypeptide): acts upstream of or within, IMP (regulates striated muscle contraction) PMID:15253893 | involved in, IEA
- Tnnt3 (troponin T3, skeletal, fast): involved in, ISO
- Casq1 (calsequestrin 1): involved in, IEA
- Atp2a1 (ATPase, Ca++ transporting, cardiac muscle, fast twitch 1): involved in, ISS; ISO

Further genes annotated to more specific terms (95):
Sumo1 Ehd3 Smtn Scn5a Pkp2 Ucn Gstm7 Kbtbd13 Adra1a Slc9a1 Pde5a Dsg2 Jup Adrb2 Smad7 Gja5 Myh7 Rgs2 Ank2 Atp2a2 Adgrd1 Kcnj2 Adra1b Cacna1h Dmpk
Rangrf Gsto1 Zc3h12a Cacna1c Ccn2 Rem1 Cav3 Nr4a1 Fxyd1 Nkx2-5 Calm2 Tnni3 Dlg1 Agrn Grk2 Prkd1 Rnf207 Slc8a3 Kcnq1 Sri Tmem38b Atp1a1 Chga Cav1 Strit1
Calm1 Hcn4 Stc1 Gnas Mir448 Arg2 Ryr2 Pln Hsp90aa1 Calm3 Trpm4 Scn10a Bmp10 P2rx4 Slc8a1 Gata4 Akap6 Grcc10 Nppa Pde4b Scn4a Akap9 Hdac4 Actn3 Fgf13
Atp1b1 Dmd Tmem38a Fkbp1b Bin1 Adrb1 Ace2 Dsc2 Tnni3k Adcy10 Dsp Fkbp1a Mylk2 Adrb3 Adora1 Ctnna3 Rrad Trpv4 Myh7b Pde4d

GO term: regulation of striated muscle contraction
Any process that modulates the frequency, rate or extent of striated muscle contraction.
Identifier: GO:0006942
Parent terms: is a regulation of muscle contraction
Regulates: regulates striated muscle contraction
Child terms with annotated genes: regulation of skeletal muscle contraction (21); negative regulation of striated muscle contraction (10); positive regulation of striated muscle contraction (16); regulation of cardiac muscle contraction (82)
